E2F3 (E2F transcription factor 3)
Homo sapiens, TFLink, small-scale evidence

Targets (45):
- FBXO43 (F-box protein 43): inferred by curator [TFactS_via_DoRothea]; PMID 22761861, 18439978
- SERPINE1 (serpin family E member 1): inferred by curator [TRED]; PMID 17202159
- PLK4 (polo like kinase 4): chromatin immunoprecipitation assay, inferred by curator [GTRD, TFactS_via_DoRothea]; PMID 22761861, 18439978, 27924024
- PLK3 (polo like kinase 3): chromatin immunoprecipitation assay, inferred by curator [GTRD, TFactS_via_DoRothea]; PMID 22761861, 18439978, 27924024
- CDC45 (cell division cycle 45): chromatin immunoprecipitation assay, inferred by curator [GTRD, TRED]; PMID 27924024, 17202159
- MYCN (MYCN proto-oncogene, bHLH transcription factor): chromatin immunoprecipitation assay, inferred by curator [GTRD, HTRI, TFactS_via_DoRothea]; PMID 27924024, 22761861, 22900683, 12438307
- CDC6 (cell division cycle 6): chromatin immunoprecipitation assay, inferred by curator [GTRD, TFactS_via_DoRothea, TRRUST]; PMID 18541154, 12411495, 22761861, 27924024, 29087512
- TP53BP2 (tumor protein p53 binding protein 2): chromatin immunoprecipitation assay, inferred by curator [GTRD, TFactS_via_DoRothea]; PMID 15592436, 22761861, 27924024, 15731768
- DEK (DEK proto-oncogene): inferred by curator [FANTOM4_via_DoRothEA]; PMID 16721057, 20211142
- POLE3 (DNA polymerase epsilon 3, accessory subunit): chromatin immunoprecipitation assay, inferred by curator [GTRD, TFactS_via_DoRothea]; PMID 22761861, 27924024, 16403426
- AURKA (aurora kinase A): chromatin immunoprecipitation assay, inferred by curator [GTRD, TFactS_via_DoRothea, TRRUST]; PMID 22761861, 29087512, 18776222, 27924024
- TP73 (tumor protein p73): chromatin immunoprecipitation assay, inferred by curator [HTRI, TRED]; PMID 17202159, 22900683, 15210709
- TOPBP1 (DNA topoisomerase II binding protein 1): inferred by curator [TFactS_via_DoRothea]; PMID 22761861, 15195143
- ASF1B (anti-silencing function 1B histone chaperone): chromatin immunoprecipitation assay, inferred by curator [GTRD, TFactS_via_DoRothea]; PMID 22761861, 17328667, 27924024
- PCSK6 (proprotein convertase subtilisin/kexin type 6): inferred by curator [TFactS_via_DoRothea]; PMID 17825503, 22761861
- TFE3 (transcription factor binding to IGHM enhancer 3): inferred by curator [TRRUST]; PMID 29087512, 12748276
- CDKN2A (cyclin dependent kinase inhibitor 2A): chromatin immunoprecipitation assay, inferred by curator [HTRI, TFactS_via_DoRothea]; PMID 15175242, 11883935, 22761861, 19340300, 22900683
- PLAU (plasminogen activator, urokinase): inferred by curator [TRED]; PMID 17202159
- SUZ12 (SUZ12 polycomb repressive complex 2 subunit): inferred by curator [TRED]; PMID 17202159
- TERT (telomerase reverse transcriptase): inferred by curator [TFactS_via_DoRothea]; PMID 22761861, 12368233
- CDKN1A (cyclin dependent kinase inhibitor 1A): inferred by curator [TFactS_via_DoRothea, TRRUST]; PMID 10030670, 22761861, 29087512
- NPAT (nuclear protein, coactivator of histone transcription): chromatin immunoprecipitation assay, inferred by curator [GTRD, TFactS_via_DoRothea]; PMID 22761861, 12665581, 27924024
- VEGFA (vascular endothelial growth factor A): chromatin immunoprecipitation assay, inferred by curator [GTRD, TRRUST]; PMID 29087512, 27924024, 21372519
- CCNB1 (cyclin B1): chromatin immunoprecipitation assay, inferred by curator [GTRD, TRRUST]; PMID 17098936, 29087512, 27924024
- MCM7 (minichromosome maintenance complex component 7): chromatin immunoprecipitation assay, inferred by curator [GTRD, TFactS_via_DoRothea]; PMID 22761861, 27924024, 14990995
- PPP1R13B (protein phosphatase 1 regulatory subunit 13B): inferred by curator [TFactS_via_DoRothea]; PMID 22761861, 15731768
- CCNA2 (cyclin A2): inferred by curator [TRRUST]; PMID 16909110, 29087512
- E2F1 (E2F transcription factor 1): chromatin immunoprecipitation assay, inferred by curator [HTRI, TFactS_via_DoRothea]; PMID 7958836, 22761861, 22900683, 14576826
- MAPK8 (mitogen-activated protein kinase 8): chromatin immunoprecipitation assay, inferred by curator [GTRD, TRRUST]; PMID 20800677, 29087512, 27924024
- MCM10 (minichromosome maintenance 10 replication initiation factor): chromatin immunoprecipitation assay, inferred by curator [GTRD, TFactS_via_DoRothea]; PMID 22761861, 15195143, 27924024
- MCM6 (minichromosome maintenance complex component 6): chromatin immunoprecipitation assay, inferred by curator [GTRD, TFactS_via_DoRothea]; PMID 22761861, 10327050, 27924024
- CDCA7 (cell division cycle associated 7): chromatin immunoprecipitation assay, inferred by curator [GTRD, TFactS_via_DoRothea]; PMID 16580749, 22761861, 27924024
- GMNN (geminin DNA replication inhibitor): chromatin immunoprecipitation assay, inferred by curator [GTRD, TFactS_via_DoRothea]; PMID 22761861, 27924024, 14990995
- FOXO1 (forkhead box O1): inferred by curator [TFactS_via_DoRothea]; PMID 17482685, 22761861
- CUX1 (cut like homeobox 1): inferred by curator [TRRUST]; PMID 18347061, 29087512
- CDCA4 (cell division cycle associated 4): inferred by curator [TFactS_via_DoRothea]; PMID 16984923, 22761861
- BECN1 (beclin 1): chromatin immunoprecipitation assay, inferred by curator [GTRD, TRED]; PMID 27924024, 17202159
- CCND3 (cyclin D3): chromatin immunoprecipitation assay, inferred by curator [GTRD, TFactS_via_DoRothea]; PMID 22761861, 12611887, 27924024
- CDK1 (cyclin dependent kinase 1): chromatin immunoprecipitation assay, inferred by curator [GTRD, TRRUST]; PMID 16909110, 29087512, 27924024
- MAP3K5 (mitogen-activated protein kinase kinase kinase 5): chromatin immunoprecipitation assay, electrophoretic mobility shift assay, inferred by curator [GTRD, HTRI, TFactS_via_DoRothea, TRRUST]; PMID 16512785, 22761861, 27924024, 29087512, 22900683
- FBXO5 (F-box protein 5): inferred by curator [TFactS_via_DoRothea]; PMID 22761861, 18439978
- PLAUR (plasminogen activator, urokinase receptor): inferred by curator [TRED]; PMID 17202159
- PLK1 (polo like kinase 1): inferred by curator [TFactS_via_DoRothea, TRRUST]; PMID 16909110, 18439978, 29087512, 22761861
- CDT1 (chromatin licensing and DNA replication factor 1): inferred by curator [TFactS_via_DoRothea]; PMID 22761861, 14990995
- MCM5 (minichromosome maintenance complex component 5): chromatin immunoprecipitation assay, inferred by curator [GTRD, TFactS_via_DoRothea]; PMID 22761861, 10327050, 27924024
